btn (buttonless)
Drosophila melanogaster, TFLink, small- and large-scale evidence

Targets (7):
CG8360, CG8372, CHMP2B, l(2)gd1, Reps, RpL23A, Tcs5
